# basolateral nucleus, left

Organism: Homo sapiens
Source: Harmonizome dataset Allen Brain Atlas Adult Human Brain Tissue Gene Expression Profiles
Set type: tissue
Association: gene-tissue associations by differential expression of gene across tissues
Measurement: gene expression by microarray

High expression (565):
AFAP1, LGALS2, RXRA, OCM2, IGF2BP3, ZSCAN5B, FLJ45248, DCSTAMP, MECOM, TBL1X, POM121B, SIRPG, TAOK2, EMX2OS, TBC1D13, LOC100129291, LINC00260, KCTD4, NPHS1, C1QL2, TG, UTS2B, NHSL3, LINC01547, KIRREL2,
LONRF2, ALKAL2, ZNF469, FYN, HBQ1, RPS6KA2, FBLN5, MATN2, PALMD, PVT1, MIR4435-2HG, PTGER3, SLC1A2, DEAF1, DENND1A, SCAF1, PTER, NR2F2, AMZ1, SLC4A11, TLE1, FHOD1, CLMB, MAPK3, DCDC2B,
NABP1, CCNY, LOC392145, RBM15B, LINC00158, DSP, CHD3, PAK1IP1, MALL, LOC145837, RAB40AL, ARGLU1, DOK6, METTL26, FOXK2, TRIB1, MINK1, ARSL, ANKRD20A11P, PALLD, GARIN1B, SHISA7, SHANK2, ADGRG1, ATP2B4,
RFT1, CHERP, KCNQ2, CENPF, CDH9, TLCD2, AK5, LETR1, M1AP, EIF3CL, ARHGAP5-AS1, C19orf12, ABHD17C, CNOT12, CELSR2, PPP6R1, SNRNP27, CTRB2, LINC01548, CDH4, KCNJ1, AUTS2, FAM107A, NCAN, TRIM14,
ZNF764, SNPH, ALDH7A1, MAP3K10, RNF10, SLC25A22, CRYGN, IL33, NKAIN3, TTC3, CYFIP2, PLEKHG4B, GRAMD4, PTK2, PLCB2, PRSS35, RNF126, R3HDM4, KHSRP, PEA15, ARMH1, BRINP1, DNAJC5, EIF3C, S100A14,
ENDOU, RIN1, ADRA2C, MRPS17, DMD, BAIAP2, KCNG1, RRP1B, ANKRD33B, NOVA2, SEMA5A, LASP1, RHPN1, RTN4RL2, CLIP3, FKBP1A, MTA3, PTPRE, HHIPL1, SYN2, MAMLD1, MNT, FER1L5, TSPAN16, LINC02716,
ZMYM3, WDR86, SYN1, TAOK3, PPFIA2, RAB6C, SELENBP1, PRKCG, ATP6V1H, CSAG4, PRDM16, CMIP, YWHAZ, WNT8A, PRSS12, ITGA9, LOC100128979, CEMIP2, CHMP1A, LOC642852, LRPAP1, CEACAM19, PALM, ELFN2, NCOR2,
SLC24A4, RAB36, FABP1, LINC00319, TTYH3, C2CD2L, AOC2, IGFN1, GNAO1, IL17RA, ETNPPL, LETM1, SMARCA2, ZNF592, PLPPR4, EPHA6, ATG16L2, NOP14-AS1, SLA, FAM193B, VSTM2L, C6orf118, JUND, MYCL, ELK1,
SHANK3, CYB5B, GRIA1, TBL1Y, MED15, ZNF511, ANKRD20A9P, NPRL3, MR1, RPRD2, CIMIP6, ZNF831, TRPC6, GREB1L, ADIRF, AGAP2, TJP3, DIAPH2, ZNRF4, CABLES1, CPE, ARHGAP6, IGFBP5, MAP1S, SYNPO,
PTGDR2, PI15, OTUD1, RYR2, RANBP3L, RAB40B, TTC28, TEKT5, ZNF467, GNG2, FOXP4, ISG15, FLACC1, MTMR12, ANKRD11, MGST1, TLNRD1, PTPN14, ZFP69, LRRC4B, MOB3A, NHS, CACNA1H, GLYATL1, FBLN2,
SSBP4, ZFP69B, TMEM201, MOXD1, SOX9, ADGRL3, ATP2C2, SPATC1L, STRN4, NXNL2, SPTBN1, HDGFL2, IGSF10, TGFB2, DLX3, CASTOR1, HDAC7, SIPA1L1, GNAL, MAPK8IP1, KCNK2, BCL11B, LMTK3, CARM1, GMIP,
CFAP44, KCNG3, SLC25A18, MYO10, PDLIM4, MLLT3, KLK7, LRP1B, RAD9A, ALDH8A1, TRAIP, ANXA11, CPLX2, RNPS1P1, CALM2, PABPC1L, DRC11, PLIN5, LIG3, CD200R1, C8orf34, LRRC56, RAPGEFL1, TMEM254, MCCD1,
GRIA2, JAKMIP1, LINC00632, MYB, VPS18, TNNI3, LAMP5, RPL23AP53, NAV1, PAX8-AS1, B4GALT2, FAM204A, CCL16, VIM, BHLHE22, MMP28, PKP2, LRRN2, TMEM94, ATXN3L, FAM149A, UBR7, PRKAG2, PARVA, AUNIP,
CTTNBP2NL, PIP5K1A, JAG1, CEP83, RAC2, SH3BGR, NAT16, CES3, SNAP29, NUCKS1, A4GALT, FGD6, HTR3A, COL25A1, SLAMF7, REXO1, PDGFB, RERE, FOXF2, SREBF2, KRTAP17-1, LINC01002, TMEM272, NR2E1, WIF1,
FLJ38379, LUC7L, MIR1915HG, CNIH3, WIZ, VASH2, TBC1D24, RAPH1, SIPA1L3, UBOX5, PIK3AP1, SMPD3, OPHN1, WDR37, OPRK1, TRIM8, DDN, DUSP9, DDX49, CACNA1E, RHBDD2, IQCJ, PRKCD, BCL9, MSL1,
CCDC112, PLA2G10, ACKR3, FAM181A, MEX3D, IBSP, PPP1R3G, RAD54L, ZCWPW2, CPSF7, CDH2, LGI4, SLC35E2B, NUDT3, ST8SIA3, PPP1R3C, WNT7B, SMARCA4, HYCC1, RPAP1, MAPRE3, CCDC171, NME4, ENHO, BCAN,
VTI1A, RGS20, VCF1, RASGEF1A, SLC2A4, TMOD4, PAPLN, ALPK1, HMGCR, SLC15A2, RPA4, MICALL2, C2CD4C, PRDM16-DT, STUM, TDRD9, HHAT, THRA, EIF4EBP1, CBX6, FGD1, LOC652276, ATOH7, RBAKDN, TP53BP2,
USP11, OPN4, GNAZ, RGS14, NSUN6, PTGER4, LPCAT1, PRR14L, ELAPOR1, TEKTL1, TOMM34, MRC2, E2F3, BSN, NDUFB2-AS1, RRP7A, RFPL3S, LOC392196, E2F5, NEK6, PLB1, TOP1MT, PDE1B, TRIM24, LRRC27,
R3HDML, LOC645752, TRPC4, TSPYL2, SMARCD1, YWHAH, MAN1B1-DT, PLPPR2, TMPRSS5, HMGXB3, PPP1R10, SH3BP4, DDX6, NAT10, PIK3R5, TBC1D10A, TRIM15, GPC4, LINC00334, M6PR, B3GAT1-DT, RASL10B, CACNA1I, C1orf52, RTP5,
C4BPA, PPM1M, SEPTIN3, NFYC, ZMAT1, SYNGAP1, DRD1, DOCK4, EFNB3, PCNX1, LINC01061, LIMD2, LOC643923, DHRS3, GPT2, SOX21, ITGB7, BBS5, RAB3B, ANKRD19P, IRX5, SFMBT2, CAP1, SKA3, L3MBTL1,
FBLN1, TMEM158, SEMA4A, ATXN7L2, TMSB10, FTL, LRIG1, TBC1D26, LINC02870, C1QTNF7, SLIT1, FGFR3, PHLDB3, TMEM143, SPC25, CPNE6, ACP6, MEF2D, TRIM71, SEMA6B, FAM194C, TIPE3, SLC7A11, USP10, C19orf53,
CYP4F11, FAT4, SPIC, NNAT, HPCAL4, CACNG1, SETDB2, RAB12, WDR44, C1QL4, HIVEP3, TEAD3, DNAAF11, PSMA3-AS1, MACROD2, STX17-AS1, PLAU, TSBP1, GOT1L1, SOWAHA, HAAO, AJAP1, ERLIN1, WWC2, ERCC2,
CCDC92, PRB4, ADAMTS7, C22orf31, GLUD2, GDI1, B3GAT1, WWC1, RNASET2, ENO4, LSAMP, PEDS1-UBE2V1, BRD4, TCF3, ACVR1C

Low expression (988):
TRMT61B, HSPA8, CRADD, ALG10, RMND1, NAE1, INSIG2, ZDHHC17, C17orf75, CCT4, SMIM12, LTN1, CSTF2T, SF3B5, DHX36, C8orf33, KAT7, TMEM50B, CAND1, UST, ATG2B, JKAMP, GMPS, ACTR10, TM9SF2,
HECA, VRK3, CNIH1, ZDHHC13, CCT6A, LYPLA1, MBTPS2, BUD31, TAF7, GFER, TFAM, ZNF655, RTCB, NOL7, LSG1, DRAM2, WTAP, DENND5B, MRPS28, SRP68, PELO, ECRG4, ABCB10, OGFOD2, PSMB5,
PPA2, USO1, EXTL2, PIGH, KRT10-AS1, VDAC2, MLYCD, SMNDC1, PCDHB15, USP48, TUBGCP5, TRMT10A, GTF2A2, RB1, RARS2, COPG2, CUL4A, RIOK3, FCF1, LRCH1, GBE1, METAP2, TIAL1, SLC36A4, YIPF5,
DCPH1, MORF4L1, ZNF780A, MANF, SCYL3, FAM76B, NDUFA9, TCP1, PSMD2, RRP15, PECR, DUSP12, MRPL13, TMEM14B, PAIP2, ATP5F1A, FAAP20, LSM8, DLD, MINDY3, LOC389705, ALG6, METTL13, RNF14, AIFM1,
MRRF, DNAAF2, MMADHC, NUP155, BFAR, METTL24, VPS4B, SUPT16H, SLC38A9, FCHO2, CEP63, ACAT1, TMX2, ELP1, PRKAB2, COMMD8, TNPO1, MFSD11, COMMD2, C9orf72, FLT3, PRP4K, PYROXD1, TFB1M, PIP4P2,
ING3, ZNF302, FBXO22, LRRC23, GRSF1, TYW3, SLC33A1, ZNF507, MSANTD4, NDUFV1, EIF2B2, DENND1B, TCEAL3, PSMD7, JMJD1C-AS1, DMAC1, COX17, MRPS9, RPA3, DPY19L1, COPB1, ATP5MC3, PEX3, YRDC, ALG14,
CHCHD1, CCNB1IP1, RAP1A, COPS4, ZNF566, CCNDBP1, ACTR6, THUMPD3, KLHDC2, ALKBH3, MRPL33, RNF168, PGBD4, ATP1B3, CLYBL, BLMH, LAMTOR5, MRPS14, DCPS, C14orf119, METTL21A, MED20, WWP2, SDHAF2, TMLHE,
TRMT1L, CEPT1, HINT3, FUNDC2, MRPL36, TMF1, TFB2M, RABEPK, SLC9D1, SMIM13, COX14, GABARAPL2, COX15, NTAQ1, EMC8, FBXO48, HINT1, THAP10, HDHD2, SLC25A32, RAB5IF, MRM3, PHB1, CREB1, GTPBP10,
HAT1, CDKN1B, RNF170, UBE2D2, RSL24D1, VMA12, MRPS24, SAMM50, VPS26A, SCAMP3, ATP5F1B, DCBLD2, TMEM18, ATG3, APPL1, CCDC186, PARD6B, ANXA2P3, HPF1, MIMS1, NDUFB2, SHLD1, PRY2, CKAP2, ZNF584,
RRAGA, AIDA, CHCHD2, BCKDHA, OSGEPL1, THAP6, ZNG1E, E2F6, QNG1, ZNF800, PIGX, LOC494141, TET1, KRT10, LMBRD1, RSRC1, PIGY, TCEAL6, UQCRH, NEMF, MED21, EIF1B, MRAP2, RNF139, C3orf18,
DDT, GAREM1, MTO1, TSPAN33, TDP2, MCEE, GPKOW, PIGW, DUSP1, WDFY1, KLHL18, PIGK, PGK1, SLC35A3, DCTN2, KLC3, TVP23C, PSMA6, CTHRC1, GPN3, UQCRC2, RNF138, R3HCC1L, NUP133, OSER1,
MAP2K6, PPM1A, ZNF132, C5orf15, PPA1, UBXN10, RCHY1, SLC29A1, MRPS18C, ATP5MC2, SNRPEP4, MALSU1, APPBP2, SEC23A, GIN1, METTL23, VPS13C, PSMD14, UQCRHL, KLHL7, LYRM1, CIAO2A, KLHL27, LAMTOR4, PCNP,
BOD1, WDPCP, STK39, GPAT3, CCT2, PRPF18, GPX3, SNRNP40, PRDX5, KBTBD2, IGIP, RRM1, GANAB, NIF3L1, TSPAN19, SLC61A1, TMEM59, PLEKHA3, MANEA, FDX1, ATG10, GRPEL2, ARL5B, TRMO, PLCB4,
LAMTOR3, AKR1B1, SLC16A14, RABL3, COQ3, NSRP1, GNE, HMGB2, MRPL46, FAIM2, BCL2A1, PSMD6, DYNC1I1, DDIT3, TNPO3, PRDX4, MFAP1, SELENOF, TMEM128, TAF1A, MED7, UQCRFS1, UFSP2, TIMM17A, PIGM,
STK38L, ISCA2, MRPL48, SLC38A1, EMC7, GSDME, MLH1, MKRN2, ZNF439, CITED4, SNRK, UPP1, EPRS1, SDF2, CYC1, LOC729317, CSGALNACT2, GOT2, TIMM22, HIKESHI, DIP2A, FAAH2, MIS12, ASAP2, MRPL15,
DNAJC27, CEBPZ, SLC25A4, RIPPLY2, GSTO1, MRPL22, EIF1, SERF1A, MIGA1, AUH, ADNP2, KLHL24, PRPSAP1, ZFAND1, HNF4A, CIAPIN1, TRAPPC3, ENPP5, EIF1AY, MAT2B, CYB5R4, PIN1, CMC1, ABCA6, PTGR3,
IVNS1ABP, YOD1, ATP11B, PSAP, PLEKHB2, RPS13, HELQ, H3C1, SSH2, SNX14, ALG10B, SORL1, ETNK1, PHF6, ZNF550, ARMC8, RNF34, FAM8A1, IARS1, ATPSCKMT, TMEM184C, MRPS2, MAEA, LRRC47, ARG2,
KGD4, NKAP, GPR180, PCGF6, DPY19L1P1, ALG5, CDC26, AQP11, GAN, TRAPPC12, SUCLG1, HAGHL, USP45, DNM3, NEDD8, TGFBI, MRPL27, CTSL, DXO, COMMD10, TATDN1, PRKAR2A, LOC100289361, EAF1, MGAT5,
TSEN2, UBC, ZNF793, PIK3C3, RAB37, C12orf57, PRPS1, TCTN3, USP6NL, LINC00977, UBE2E3, UGCG, DDX56, COX5A, PSMB6, KPNA5, KHDC1, GORASP2, IMMT, DDX21, TAF9, PDXDC1, GPR108, CCDC110, FAM13B,
DUS2, KCND2, PAQR3, RAB32, SLC25A24, BCAS2, TMEM198B, PRKRA, ZNF529, UBE2D3, ZNF322, POLR2K, NDEL1, LINC00515, PWARSN, CTSD, TRAPPC8, MED18, CCDC82, CISD1, SAP18, KLHDC9, GNL2, SLC17A5, PSMA2,
CCSER2, GPLD1, CSNK1G3, COX8A, BLOC1S2, GATD3, ABHD10, RNF214, SPCS3, UBIAD1, RAP1GDS1, IER3IP1, SLC25A52, YME1L1, MAGED2, MON2, GMPR2, ST13P4, NGLY1, DDX18, WDR18, PARS2, MDH2, ARCN1, BMPER,
ZNHIT6, TMEM14C, ZNG1A, PPP1CB, NDUFS2, LIPT1, HSPE1, TRPC4AP, LEPROTL1, FIS1, LOC389332, DORIP1, FSD1L, UCHL5, HSPA1B, PPIE, FKBP7, TMSB15B, RBKS, OSTM1, GTF3C3, TSEN15, TSTD3P, LIN54, CARS1,
PSMC6, SNX17, SCLY, RCBTB2, RER1, KLHL28, FEM1B, ZC3HC1, NDUFAB1, XRCC6, DPM1, TRAPPC4, KLHL8, TIMM10B, NSG1, BPGM, TTTY15, ERMP1, TIMM13, MPPE1, SERINC3, RELL2, SEC11A, HDAC6, ST8SIA1,
SETD4, MTFP1, PCMTD1, FCHSD1, PRELID1P1, RAD1, GFM1, DCTN6, PSMC1P4, GOLGB1, CD274, IFITM10, MRPL9, FASTKD1, OARD1, HSD17B8, POLDIP3, RALGAPA1, MRPL47, KBTBD3, HTATSF1, RNF111, TRAPPC2B, SDHAF1, NSUN5P1,
PNPT1, YPEL5, IDH3B, MED30, ZNF222, SAP30, NCBP2AS2, NOMO2, UBQLN1, RXRB, WDR55, VMP1, SKIC8, PRIM1, MKRN1, TMEM147, CDS1, NMRK1, LSM2, ABCF3, USP34, GKAP1, GGNBP2, CFAP20, GPC6,
SMPD1, KLF12, MANBA, NDUFV2, THOC5, SETD7, TSG101, MRPS18B, CFL2, PSMC1P9, ARMCX3, PCCA, PHOSPHO2, MDP1, PLD5, GK, HMBS, MRPL54, GSPT1, PIK3CA, MRS2, WDR45, NUFIP2, AP1AR, GRHPR,
SPECC1L, TMEM237, TUBA1C, PWP1, EIF3G, RABGGTB, TMEM101, USP19, HDX, COPA, PSMC1, IBTK, PSMB4, TIRAP, UQCC1, AIMP1, UQCR10, DCAF10, LSM5, TMEM62, KIFAP3, NOP10, MAPKAPK5-AS1, CHCHD2P6, EIF2B4,
LOC100128239, RAB4A, RNF8, DPH3, GMCL1, PEX7, IRS1, PIN1P1, MTDH, YAE1, RTN4IP1, UQCRC1, LRRC37A17P, LOC728485, ZNF641, NDUFB10, UBR1, LIN52, GMPPB, GEMIN6, GLA, CCDC93, WDR83OS, BRD8, SLC19A2,
MKKS, GALT, ATP5MG, DMKN, SIAH1, SNAPIN, SLC4A9, TUBE1, DRG1, SELENOT, PRMT5, SAP30L, MRPL39, MRPS34, ASTE1, ISCA1, MRPS22, DDX39A, ATP6V1G1, CLCN4, LOC649294, NDUFS6, CEP192, MRPL44, CTXN2,
BRIX1, GOLGA2P5, BAG1, SLC25A46, ZKSCAN7, LOC124685, FASTKD4, EIF4A3, AMMECR1L, TAF4B, YIPF3, TARBP2, HOOK3, TMEM14A, SPART, TTC9, GDPD1, HAGH, PIGT, SULF1, ILF2, ITGB1BP1, TRAPPC9, ZNF700, GDI2,
SCRN3, SLU7, SLC25A36, CCT7, SF3A3, PDIK1L, MSH6, MED4, OXA1L, SUCLA2, HAUS6, ABHD16A, ZNF568, CSKMT, NDUFA13, ADAT1, THADA, CMC2, MFHAS1, SDHB, IDH3G, SEC22C, LGI2, MARCHF5, TRMT112P6,
HEXD, TRAPPC6A, CUTA, STAT2, GPX4, FBXO33, SPAG9, ZBTB6, LAPTM4B, AFG3L2, GNB5, BLVRA, TOMM5, GCA, PRDX2, RCAN3, CKS1BP6, GNPDA2, DNAJA1, ACTRT3, TAS2R13, CGRRF1, BMI1, COPS3, EPB41,
MRPL53, TEX30, MTLN, TMED1, EIF2B5, TIMMDC1, ZNF34, ZNF620, CAMTA1, GPR137C, GOLGA5, MMP15, GTPBP8, CHCHD4, UQCC4, ANKRD37, CSTF1, SPNS1, GOLGA8CP, CCT3, CYREN, PPIP5K2, TOMM70, FAM156A, PTS,
SPAG6, EIF4G2, RP9, RBM23, DNAJC25, RNA28S5, HILPDA, ARF4, KCNH2, DDX46, RFC4, PLEKHA8, HMGCLL1, PKD2, NXPH3, HPSE, RHBDD1, KLRG1, DTYMK, FBXO9, CPNE9, SEC24A, TRIM7, CLNS1A, BET1L,
SPPL2A, SDHAP1, RCAN2, GRIA4, RIMOC1, SRP14, DMTF1, NEURL2, SNW1, POT1, DDX3Y, PGAM1, USP16, TMEM203, PDSS2, PCCB, SYNCRIP, DNAJC21, FBXL5, CCDC91, TMED3, SNX21, CEP135, SRPRB, EMC4,
APIP, LSM1, PSMG1, EPN3, RBM18, CGGBP1, FIBP, DMXL1, VPS28, SETX, SPATA7, RILP, HYPK, DDX42, ZFAND2A, CDH12, TOX4, SLC25A10, INO80E, TACO1, GRWD1, INTS14, LONP1, GART, RRS1,
GADD45B, FASTKD5, TMEM169, WDR83, OGDHL, TLE4, CHTOP, MAPK9, ALDH1A3, LOC145783, STX12, ZNF607, COQ10B, CRY1, MFSD1, ERGIC3, TRIB2, DDX1, YJU2B, NTHL1, SMAD4, HSD17B11, DCUN1D2, ZNHIT3, SURF6,
DCTPP1, TMEM9B, ZNF622, ABHD18, COMTD1, PREB, DDX47, KIFBP, ADAMTSL2, GALNT1, ZFYVE19, PDCL3P4, SPCS2, ZSCAN9, TTC27, DDX23, RABGEF1, BTBD8, SLC25A15, FECH, TSC22D3, GPX1P1, PGM1, CCDC51, CNIH4,
PIKFYVE, UROD, AVPI1, SDSL, SERINC1, TMEM183A, EED, BOLA3, PSME3IP1, COQ6, DLST, ISCU, TRIM50, LOC644006, MOB4, PRDX3, ATP6V0D1, PPM1D, MIOS, C4orf33, PSMA5, VPS37A, CEP44, COX18, POLR3F,
CACNA2D2, FDPS, TPI1P2, DACH1, DHRS7, NOAZFP, PARK7, ZSWIM7, EXOC8, IL11RA, AVEN, ZSCAN2, RIT2
